Isoquercitrin
Homo sapiens, DSigDB

Evidence: PubChem bioassay activity

Targets (11):
- ALPI (alkaline phosphatase, intestinal): IC50_Mean 5.25 uM; IC50_Mean 8.96 uM
- ALPL (alkaline phosphatase, biomineralization associated): IC50_Mean 14.0 uM
- DLD (dihydrolipoamide dehydrogenase)
- EHMT2 (euchromatic histone lysine methyltransferase 2): Potency 8.9125 uM
- EZH2 (enhancer of zeste 2 polycomb repressive complex 2 subunit)
- GAA (alpha glucosidase): Potency 3.5481 uM
- GSK3B (glycogen synthase kinase 3 beta): EC50_uM 15.8 uM
- MDM2 (MDM2 proto-oncogene)
- MDM4 (MDM4 regulator of p53)
- MPI (mannose phosphate isomerase)
- POLB (DNA polymerase beta): Potency 1.7783 uM
